Gene list: vulva location variant WBPhenotype:0000649
Species: Caenorhabditis elegans
Database: WormEnrichr library Phenotypes WormBase 2018
Set type: genes associated with a phenotype

Genes (28):
arl-3, che-3, cod-12, cod-13, cod-14, cod-15, cod-5, daf-10, daf-19, dgk-1, egl-14, egl-46, kap-1, kin-10, kin-3, klp-11, klp-6, lov-1, lov-3, nphp-1, nphp-4, osm-1, osm-3, osm-5, osm-6,
pkd-2, tax-6, tps-2
